# SP110 (SP110 nuclear body protein)

Organism: Homo sapiens
Source: ChEA3 tissue library, osteoblast
Content: genes co-expressed with the factor in samples of this tissue

Co-expressed genes (300):
RIGI, IFIT1, PLSCR1, IFIT3, HERC6, MX1, USP18, TRIM21, RSAD2, MICB, IFIT2, UBE2L6, OAS1, FCMR, TNIP1, IFI35, OAS2, CMPK2, POU2F2, H1-10, CYP2S1, IRF7, ETNK2, NDUFV1, ALDH16A1,
SAMHD1, SP100, DRG2, IL1B, PSME1, PIM2, TRIM14, ETV4, GMPR, PSMB8, DDX60, OAS3, INPP5D, UROD, CCL2, CD82, DHRS1, PSMB9, UQCRFS1P1, H1-0, FMNL1, MTCH1, UBB, B2M, TSEN34,
IFNLR1, RPL7A, PML, GPS1, F11R, CXCL5, TAP1, GALK1, MRPL49, MRPL38, PLEK2, MX2, IFIH1, UQCRC1, CUTA, CUEDC2, HES7, VPS33A, EEF1A1, SLC25A1, PSME2P2, CXCL1, CASR, RPL13, HDAC1,
RTP4, PNPT1, TUFM, MCAT, FUZ, OASL, GOT2, IRAK2, HID1, GCK, RANGAP1, NFKBIE, AAMP, LCE1F, LPAR3, HERC5, ZYG11A, RPS6KA1, GMPR2, RPS3, EIF4BP7, UCP2, NFKB2, MRPS34, CXCL10,
KLHDC3, AIF1L, AHCY, KCNAB3, JUP, ARRB2, XAB2, TMEM215, NPFFR2, PRDX2, CLDN5, APBB1, ILRUN, DENND2A, FOXE1, DTX3L, QARS, SH3BP1, DHPS, GPX1P1, NAT14, EBI3, MAF1, FSD1, CNP,
GSTO1, CADM4, UBD, LY6E, TAF6L, NEDD4L, RPS3A, OTUB1, RPS3AP5, UBL7, TSFM, NOSIP, RPS6, CYFIP2, GPSM3, FAM163A, ISG15, CPNE1, SLAMF7, IFITM1, STXBP2, SLC25A3, RELB, AGBL5, TKT,
ZNF219, USF1, NIPSNAP1, SNRPB, FDFT1, GSDMD, LAP3, UCK1, KYAT1, OR7E11P, CHEK2, GLOD4, SPINT1, PTOV1, DNPEP, EIF4A1P2, MRPL2, PIH1D1, ARHGAP18, PPIF, RPL8, ACOT2, IRF9, TUBB4A, EIF4A1P10,
TRIM69, UQCC1, SIPA1, NOD2, GNB5, EFNA1, SUCLG1, IL1A, GTPBP1, GUCY2D, EIF3G, GET3, LGALS1, SDHA, KB-1396H2.2, TK1, PMEL, C14orf119, RFX5, ART5, CMTR1, EEF1G, TARBP2, GRK6, ZFYVE19,
HTRA2, NRGN, RPSA, TECR, REEP2, CDT1, TUSC2, PEX14, UGT3A2, LAP3P2, RNF5, GNPDA1, TREX1, PPIA, RPS16, MRM3, SHKBP1, MRPS18B, SCN4B, RP11-467L13.5, JMJD7, ATPAF2, IL11, RAB38, ERGIC3,
ACY1, FOXA3, SPATC1L, CCL8, TMEM106C, LSM4, NLRP3, ANO7L1, HHEX, BABAM1, RP11-5P18.10, ABI3, NTPCR, GCH1, COMMD4, SCARB1, GRB7, NUBP2, AIP, RPL18, POC1A, COPS6, GFRA3, SHMT1, RPL35,
BORCS8-MEF2B, PADI3, TRUB2, RPL36, SUPT4H1, CDK5RAP1, RPS14, GTPBP6, TM7SF2, ACOD1, AC243790.1, TBL3, PLTP, RPL14, HACL1, NSDHL, DMBT1, NELFE, SLC15A3, CIAO3, DENND1C, PHB2, RACK1, RUVBL1, PARP9,
HMCES, APOBEC3F, GSTP1, NUDT5, UNC45A, EXOSC2, RPS3AP49, SLC25A5, CIDEA, MAEA, SELENOO, WDR18, STOX1, RPS10, ATP5MC2, XXBAC-BPG181B23.6, PTDSS2, MCRS1, UCKL1, WIPI2, CLTA, ANKK1, FDPS, OSER1, GTF3C5
